HBA1 (Homo sapiens): relations recorded in curated interaction databases

HBA1 interacts with ACAA1 (BioGRID) [PMID 33961781]; ACE2 (BioGRID) [PMID 36057605]; AGA (IntAct/BioGRID) [PMID 26186194, 28514442, 33961781]; AGO2 (BioGRID) [PMID 29955039]; AHSP (BIND/IntAct/DIP/HPRD) [PMID 12192002, 15550245, 25156257]; ALB (IntAct/BioGRID) [PMID 15174051]; ALK (BioGRID) [PMID 33961781]; APOA1 (IntAct/BioGRID) [PMID 15174051]; ARHGAP24 (BioGRID) [PMID 36168627]; ARHGEF6 (IntAct/BioGRID) [PMID 32203420]; ARMC12 (BioGRID) [PMID 30026490]; ARMH1 (BioGRID) [PMID 33961781]; ASXL3 (BioGRID) [PMID 36180891]; ATF2 (IntAct) [PMID 22304920]; ATP6AP1 (IntAct/BioGRID/HPRD) [PMID 16169070]; C1QL3 (BioGRID) [PMID 33961781]; C9orf85 (BioGRID) [PMID 33961781]; CCDC57 (IntAct/BioGRID) [PMID 25416956]; CD28 (BioGRID) [PMID 33961781]; CEP250 (BioGRID) [PMID 23443559]; CLU (BioGRID) [PMID 22016805]; CPM (HPRD) [PMID 8635221]; CRYAB (BioGRID) [PMID 22815750]; CSTL1 (BioGRID) [PMID 33961781]; CTSD (IntAct) [PMID 17112520].
HBA1 interacts with CUL7 (BioGRID) [PMID 24711643]; CXCL16 (BioGRID) [PMID 33961781]; CYB5R3 (IntAct/DIP) [PMID 23123858]; DAXX (BioGRID) [PMID 21988832]; DGCR2 (BioGRID) [PMID 33961781]; DHRS2 (BioGRID) [PMID 26186194]; DKK2 (BioGRID) [PMID 33961781]; DKKL1 (BioGRID) [PMID 33961781]; DLST (IntAct/BioGRID) [PMID 29128334]; DNAJA1 (BioGRID) [PMID 33961781]; DNAJC5 (IntAct/BioGRID) [PMID 29997244]; DTWD1 (BioGRID) [PMID 33961781]; EGFR (BioGRID) [PMID 23956138]; ERBB3 (BioGRID) [PMID 24189400]; ESR2 (BioGRID) [PMID 29509190]; FANCD2 (BioGRID) [PMID 31180492]; FBLN7 (BioGRID) [PMID 33961781]; FCGR1A (IntAct/BioGRID) [PMID 28514442, 33961781]; FCGRT (IntAct/BioGRID) [PMID 28514442, 33961781]; FGF4 (BioGRID) [PMID 33961781]; FN1 (BioGRID) [PMID 19738201]; FOLR1 (BioGRID) [PMID 34185411]; FOXA1 (BioGRID) [PMID 27926873]; FOXO1 (BioGRID) [PMID 36964488]; GADD45B (IntAct/BioGRID) [PMID 28514442, 33961781].
HBA1 interacts with GBP2 (IntAct/BioGRID) [PMID 28514442]; GDPD1 (IntAct/BioGRID) [PMID 26186194, 28514442, 33961781]; GIP (BioGRID) [PMID 33961781]; GPR182 (BioGRID) [PMID 33961781]; GSTT1 (IntAct/BioGRID) [PMID 28514442, 33961781]; H2BC11 (IntAct/BioGRID) [PMID 28514442]; HBB (BIND/IntAct/BioGRID/HPRD) [PMID 1390648, 1552945, 1618774, 6644819, 6683087, 9441940 and 12 more]; HBD (IntAct/BioGRID) [PMID 32296183]; HBE1 (IntAct/BioGRID/HPRD) [PMID 9665850, 11159543, 32296183]; HBG2 (IntAct/BioGRID) [PMID 881729, 32296183]; HBQ1 (IntAct/BioGRID) [PMID 32296183]; HDAC6 (BioGRID) [PMID 30009671]; HEXIM1 (BioGRID) [PMID 29845934]; HLA-B (IntAct) [PMID 17353931]; HLA-DPA1 (IntAct/BioGRID) [PMID 26186194, 28514442, 33961781]; HMGCLL1 (BioGRID) [PMID 33961781]; HSD17B10 (IntAct/BioGRID) [PMID 29128334]; HSPA1A (DIP) [PMID 25156257]; HSPA1B (DIP) [PMID 25156257]; HSPA8 (IntAct/BioGRID) [PMID 28514442, 33961781]; IGHG1 (IntAct) [PMID 15174051]; IGSF8 (IntAct/BioGRID) [PMID 26186194, 28514442, 33961781]; IQCB1 (IntAct/BioGRID) [PMID 21565611]; ITGA4 (BioGRID) [PMID 22623428]; KLHL22 (BioGRID) [PMID 33961781].
HBA1 interacts with KLK10 (BioGRID) [PMID 33961781]; KRT31 (IntAct/BioGRID) [PMID 32296183]; KRT34 (IntAct/BioGRID) [PMID 32296183]; KRT40 (IntAct/BioGRID) [PMID 25416956]; LATS1 (BioGRID) [PMID 33961781]; LPAR6 (BioGRID) [PMID 33961781]; MACROD1 (IntAct/BioGRID) [PMID 28514442, 33961781]; MANSC1 (IntAct/BioGRID) [PMID 28514442, 33961781]; MAPK6 (IntAct/BioGRID) [PMID 28514442, 33961781]; MAPT (IntAct) [PMID 35063084]; MATN2 (BioGRID) [PMID 33961781]; MED4 (IntAct/BioGRID) [PMID 25281560]; MERTK (IntAct/BioGRID) [PMID 35384245]; MKI67 (IntAct/BioGRID) [PMID 26949251]; MSL2 (IntAct/BioGRID) [PMID 28514442, 33961781]; MYC (BioGRID) [PMID 35013218]; NAP1L1 (IntAct/HPRD) [PMID 16169070]; NBPF19 (BioGRID) [PMID 32296183]; NDUFAF5 (IntAct/BioGRID) [PMID 26186194, 28514442, 33961781]; NEIL3 (BioGRID) [PMID 35031058]; NLRP7 (BioGRID) [PMID 33838681]; NOS3 (IntAct/DIP) [PMID 23123858]; NOTCH2NLA (BioGRID) [PMID 32296183]; NOTCH2NLC (IntAct) [PMID 32296183]; NR2C2 (BioGRID) [PMID 30463901].
HBA1 interacts with NUFIP1 (IntAct/BioGRID) [PMID 26186194, 28514442]; NUP210P1 (BioGRID) [PMID 33961781]; NXPH2 (IntAct/BioGRID) [PMID 26186194, 28514442, 33961781]; OBSL1 (BioGRID) [PMID 24711643]; OPTC (BioGRID) [PMID 33961781]; P2RX6 (BioGRID) [PMID 33961781]; PAN2 (BioGRID) [PMID 23398456]; PGPEP1 (IntAct/BioGRID) [PMID 26186194, 28514442, 33961781]; PLLP (BioGRID) [PMID 33961781]; PLXNB1 (IntAct/BioGRID) [PMID 28514442, 33961781]; PNKP (IntAct/BioGRID) [PMID 28514442, 33961781]; PRKN (BioGRID) [PMID 32929329, 35256949, 35509820]; PSMA3 (BioGRID) [PMID 30009671]; PTEN (IntAct/BioGRID/HPRD) [PMID 16169070]; PXK (BioGRID) [PMID 33961781]; RAF1 (BioGRID) [PMID 36244648]; RER1 (BioGRID) [PMID 33961781]; RIC8A (BioGRID) [PMID 33961781]; RNF181 (BioGRID) [PMID 26398855]; RNF8 (BioGRID) [PMID 35831895]; RPL32 (BioGRID) [PMID 33961781]; SCGB1D1 (BioGRID) [PMID 33961781]; SDCBP (BioGRID) [PMID 33961781]; SDHD (BioGRID) [PMID 33961781]; SLC2A14 (IntAct/BioGRID) [PMID 28514442, 33961781].
HBA1 interacts with SLC4A1 (BioGRID) [PMID 22016805]; SOX2 (BioGRID) [PMID 34732716]; SPINK7 (BioGRID) [PMID 12646258]; SPP1 (BioGRID) [PMID 22779921]; SPRTN (BioGRID) [PMID 33567341]; SSR2 (BioGRID) [PMID 33961781]; STMN3 (BioGRID) [PMID 33961781]; SYNCRIP (IntAct/BioGRID) [PMID 26496610]; TAF12 (BioGRID) [PMID 33961781]; TBK1 (BioGRID) [PMID 37506885]; TNFSF8 (IntAct/BioGRID) [PMID 28514442, 33961781]; TRAF3IP3 (BioGRID) [PMID 33961781]; TSC1 (IntAct) [PMID 17355907]; TSPAN33 (BioGRID) [PMID 33961781]; UBE2V1 (BioGRID) [PMID 33961781]; UBE3A (IntAct/BioGRID) [PMID 21900206]; UCHL5 (BioGRID) [PMID 21800051]; UGT2A3 (IntAct/BioGRID) [PMID 28514442]; UPF3A (IntAct/BioGRID) [PMID 28514442, 33961781]; VCAM1 (IntAct/BioGRID) [PMID 19738201, 22623428]; ZNF598 (BioGRID) [PMID 28685749]; ZRANB1 (BioGRID) [PMID 35944360].
HBA1 is affected by heme (IntAct) [PMID 881729, 7518430, 7543751, 8292032, 9665850, 11159543 and 5 more].
HBA1 is in a complex with HBB (IntAct) [PMID 7518430, 8292032, 14681455, 16765986]; HBD (IntAct) [PMID 11307949, 14681455, 15449937]; HBE1 (IntAct) [PMID 7543751, 9665850, 11159543, 14681455, 19740759]; HBG1 (IntAct) [PMID 881729, 14681455, 19740759]; HBG2 (IntAct) [PMID 881729, 14681455, 19740759].